Atrioventricular Block
Homo sapiens, Harmonizome dataset DisGeNET Gene-Disease Associations

A heart conduction disease that is characterized by the impairment of the conduction between the atria and ventricles of the heart. (Human Disease Ontology, DOID_0050820)

Link: https://www.disgenet.org/browser/0/1/0/C0004245
Set type: disease
Association: gene-disease associations curated from genetic association studies
Measurement: genetic association by data aggregation from genome-wide association and other genetic association studies

Genes (62):
ACADVL, AGXT, APRT, ARFGEF1, ARID2, ARSD, CACNA1C, CACNA2D1, CALCR, CALR, CAV1, CUX1, DES, EMD, FHL1, FLT4, GATA4, GJC1, GLA, GNAI2, GNB2, GPX4, HCN4, ITGAM, KCNH2,
KCNJ2, KCNJ5, KCNQ1, KRT5, LMNA, MFAP1, MMP14, MMP2, MTM1, MYBPC3, NKX2-5, PITX2, PKD2, PKD2L1, POPDC1, PRKAG2, RHOA, SCN10A, SCN4B, SCN5A, SDS, SLC25A20, SLC6A8, SMUG1, SSB,
SYNE1, SYNE2, TBX3, TBX5, TBX6, TDP2, TMEM43, TOPORS, TRIM21, TRPM4, TTN, TTR
